Adult Cholangiocarcinoma
Homo sapiens, Harmonizome dataset DisGeNET Gene-Disease Associations

Link: https://www.disgenet.org/browser/0/1/0/C0280725
Set type: disease
Association: gene-disease associations curated from genetic association studies
Measurement: genetic association by data aggregation from genome-wide association and other genetic association studies

Genes (13):
EPO, EPOR, HGF, MET, MMP2, MMP9, MUC1, MUC4, NR1H4, SOX17, TGFB1, TGFBR2, TNC
